Organism: Homo sapiens
Source: DisGeNET, all sources
Class: Congenital Abnormality

Score 0.1 to 0.3 (20):
- DVL1 (dishevelled segment polarity protein 1)
- DVL3 (dishevelled segment polarity protein 3)
- ELN (elastin)
- FOXC2 (forkhead box C2)
- GTF2I (general transcription factor IIi)
- ITGA6 (integrin subunit alpha 6)
- ITGB4 (integrin subunit beta 4)
- LIMK1 (LIM domain kinase 1)
- ROR2 (ROR family WNT receptor 2)
- RFC2 (replication factor C subunit 2)
- CLIP2 (CAP-Gly domain containing linker protein 2)
- WNT5A (Wnt family member 5A)
- BAZ1B (bromodomain adjacent to zinc finger domain 1B)
- GTF2IRD1 (GTF2I repeat domain containing 1)
- APC2 (APC regulator of Wnt signaling pathway 2)
- ADNP (activity dependent neuroprotector homeobox)
- TBL2 (transducin beta like 2)
- SETD2 (SET domain containing 2, histone lysine methyltransferase)
- NSD1 (nuclear receptor binding SET domain protein 1)
- B3GLCT (beta 3-glucosyltransferase)

Disease: Accessory kidney
UMLS: C0266298
